Organism: Homo sapiens
Source: ChEA3 tissue library, muscle
Content: genes co-expressed with the factor in samples of this tissue

Co-expressed genes (300):
ATXN7L3, SLC25A6, PHF13, STRN4, CMTM3, HNRNPA0, SRC, GNB1, RBM15B, DBN1, RUSF1, FGD1, CSK, TTYH3, KLF16, SPINDOC, NSMF, TLNRD1, LRRC41, SLC39A7, NECTIN2, FAM171A1, SH3GL1, SND1, TCF3,
KDELR1, ARHGAP39, UNC119, TRIM27, PRXL2B, DVL3, GNB2, PACS1, PTPN9, SOX12, PCGF2, SYNGAP1, SPATA2L, YKT6, ARHGAP23, BRSK1, AKT1, LRFN4, SYDE1, ARF3, LRRC42, MTCH1, CYTH2, ZNF513, AGRN,
SUPT5H, TRAF7, TEAD2, LRRC8A, AP2A2, FBXL19, CCDC102A, MARVELD1, CPSF1, SH3BP4, FZD2, PAK4, PPP1R18, RAI1, ARHGEF17, GPR107, ZBTB9, LLGL1, IP6K1, GATAD2A, KCTD15, STX5, MEX3D, NME4, PCNX3,
TMEM198, HNRNPUL1, MLLT1, GNA12, SACK1H, TRIM28, NRSN2, HDAC7, PHF23, SCARF2, KIRREL1, PLXNB2, NAT14, RAB35, WDR45B, CNPY3, U2AF2, ARHGAP1, GNAI2, SLC75A1, SAMD4B, RAVER1, DCAF7, PGAP6, ZBTB12,
DLG4, ATXN2L, ARMCX6, APH1A, PTBP1, GLI2, ARFGAP1, SNAPC2, CDR2L, WASF2, MAGED1, PYCR1, TRAF4, PNMA1, SLC4A2, WIZ, PTMS, RNF145, FSCN1, VAV2, CANT1, SMARCB1, ARHGDIA, MYO9B, IGF2BP2,
TRIP6, FOXO3B, ZMIZ1, RTL5, NAB2, TMEFF1, B3GALT6, TMEM214, SSBP3, BAX, CD276, XXYLT1, EEIG1, RIC8A, ZSWIM4, NDOR1, FBXW9, TRIM11, DVL2, CTC-281F24.5, PITPNA, SIX5, AP2M1, EFNA4, ZC3H7B,
MTHFD1L, AMPD2, C1orf159, NISCH, ZNF837, NCDN, GANAB, AGAP3, MED22, SMO, DNAL4, KIF3C, UNC5B, CBX4, SF3A2, MEX3A, ZYX, SPPL3, SF3B2, SEPTIN9, ZNF618, CLSTN3, TGFB1I1, VPS37D, UBE2Z,
CDC42EP1, NCS1, MEIS3P2, PLEKHG2, PRKCSH, KIF7, IRF2BPL, MACROH2A2, BCAR1, FOXP4, TNFRSF10B, CHPF, NT5DC2, GORASP2, ATG13, RHOC, TSPYL4, ZNF48, NACC1, MARCKSL1, GATA6, SEPTIN8, SLC52A2, ATN1, KCTD17,
UBE2I, AL034550.1, CBARP, ITM2C, ZNF598, TUBB, HIRA, PRMT6, GPSM1, MLF2, KHDRBS1, SKI, VASP, MSTO1, TMED9, LMF2, AKIRIN1, AMOTL2, AP3D1, REEP4, CHST14, ZCCHC3, ABL1, GAS2L1, RNF4,
FZD8, FUBP3, MCRIP1, CNN2, UBE2Q1, RARA, SALL2, CEP170B, MAPK7, TNRC18, RAB34, SLC25A22, ATP13A1, ATF6B, RHBDD2, TFG, AJUBA, TMEM127, ZNF697, COLGALT1, XBP1, SLC25A39, FKBP10, RYBP, TLCD3A,
SEC61A1, SLC7A1, TSC22D4, GRINA, MED15, LASP1, MTA1, WLS, SH3PXD2B, TSEN34, SERPINH1, RTL6, C17orf100, TPD52L2, ARFIP2, POFUT2, YWHAQ, VGLL4, SLC9A1, CHSY1, SEC24C, PIGQ, USB1, CERS2, KLHL17,
GID8, ADNP2, TGIF2, AP2A1, BET1L, CBX8, CFL1, OTUD5, EXOC7, ZBTB22, DDOST, FAM168B, SIAH2, GORASP1, LPAR2, PFN1, SF3B4, RELA, AEN, SLC35C1, PRMT2IP, SIRT6, SLC66A1, HACL2, ZDHHC18

Transcription factor: ERF (ETS2 repressor factor)
